Organism: Homo sapiens
Source: Enrichr library Rare Diseases AutoRIF ARCHS4 Predictions
Set type: genes associated with a disease
Resource: https://amp.pharm.mssm.edu/geneshot/

Genes (200):
ABCD1, ABHD12, ABHD17A, ABR, ACP2, ACP5, ADGRA2, AGAP3, AKT1, AMDHD2, ANAPC2, ANXA11, AP1B1, AP5Z1, APH1A, ARAP1, ARHGAP31, ARHGEF11, ARHGEF2, ARL8A, ARSA, ATP6AP1, ATP6V0C, BCL3, C1QA,
C1QC, CAPG, CAPNS1, CCR1, CD14, CD151, CD163, CD276, CD68, CD81, CDC42BPB, CEBPB, CENPB, CHMP4B, CHPF2, CIC, CLCN7, CLIP2, CLPTM1, CMKLR1, COL6A2, CORO1B, CREG1, CSF1R, CTSB,
CTSD, CTSL, CTSZ, CUEDC1, CYFIP1, DAPK3, DNAJC5, DPP7, EFEMP2, EMILIN1, EMILIN2, ENG, EVA1B, FAM20C, FCGRT, FPR3, FUCA1, FURIN, GAA, GAK, GAS2L1, GAS6, GM2A, GNAI2, GNB2,
GNS, GRINA, GRN, HEXB, HMOX1, IFI30, IFNGR2, INF2, INPPL1, KIAA0930, LAMB2, LAMP1, LASP1, LGMN, LHFPL2, LILRB4, LMF2, LMNA, LRP1, LRP10, MAN1B1, MAN2B1, MAP3K11, MAP7D1, MAPKAPK2,
METRNL, MGAT1, MINK1, MMP14, MMP9, MRC2, MVP, MXD4, MXRA8, MYH9, MYO9B, NACC2, NAGLU, NBL1, NCOR2, NDST1, NIBAN2, NINJ1, NPL, NUCB1, OGFR, OSCAR, PGAP6, PHC2, PI4K2A,
PILRA, PIP5K1C, PLD3, PLEKHM2, PLEKHO2, PLXNB2, PLXND1, PNPLA6, PPARD, PPP1R12C, PPP1R18, PPP1R9B, PSAP, RAB35, RAB3IL1, RAB5C, RAB7B, RAPGEF1, RNASE1, RNH1, RXRA, SBF1, SBNO2, SCAF1, SDF4,
SEC61A1, SELENON, SEMA6B, SH3BP5L, SIGLEC9, SIRPA, SLC15A3, SLC16A3, SLC38A10, SLC39A13, SLC43A2, SLC49A3, SORBS3, SPHK1, SPI1, SRC, STAB1, TAOK2, TBC1D2, TBC1D9B, TCIRG1, TFE3, TGFB1, TIMP2, TLN1,
TMBIM1, TMEM127, TMEM184B, TMEM259, TNFRSF1A, TNS3, TOM1, TPCN1, TREM2, TSPAN4, TTYH3, TYMP, UAP1L1, UBTD1, UNC93B1, USF2, VASP, VPS37C, VSIG4, WDR1, WDR81, ZC3H7B, ZNF865, ZSWIM8, ZYX

Gene list: Marden Walker like syndrome
